Compound: Chicago sky blue 6B
Species: Homo sapiens
Database: Probes & Drugs

Targets (4):
- SLC17A8 (solute carrier family 17 member 8): biochemical pActivity 6.72
- MIF (macrophage migration inhibitory factor): biochemical pActivity 6.09
- SLC10A1 (solute carrier family 10 member 1): cellular pActivity 5.15
- GUAB: biochemical pActivity 5.8
